Organism: Xenopus laevis
Source: Alliance of Genome Resources disease annotations
Evidence codes: IEA electronic annotation

Associated genes (2):
- col2a1.L (collagen, type II, alpha 1 L homeolog): implicated via orthology, IEA based on COL2A1 (Hsa)
- col2a1.S (collagen, type II, alpha 1 S homeolog): implicated via orthology, IEA based on COL2A1 (Hsa)

Disease: spondyloepiphyseal dysplasia Stanescu type
A spondyloepiphyseal dysplasia characterized by accumulation of glycoprotein in chondrocytes, progressive joint contracture with premature degenerative joint disease, generalized platyspondyly, hypoplastic pelvis, epiphyseal flattening with metaphyseal splaying of the long bones, and enlarged phalangeal epimetaphyses of the hands that has material basis in heterozygous mutation in COL2A1 on chromosome 12q13.11.
Identifier: DOID:0112281
Synonyms: SED, Stanescu type; SEDSTN; Stanescu type of spondyloepiphyseal dysplasia
Parent terms: is a autosomal dominant disease; is a spondyloepiphyseal dysplasia
